# multinuclear osteoclast differentiation (GO:0072674)

Organism: Homo sapiens
Source: miEAA, GO Annotations indirect mature

microRNAs (17):
- hsa-miR-19b-3p
- hsa-miR-503-5p
- hsa-miR-19a-3p
- hsa-miR-590-3p
- hsa-miR-3150b-5p
- hsa-miR-3160-5p
- hsa-miR-548g-5p
- hsa-miR-4775
- hsa-miR-552-5p
- hsa-miR-3150a-5p
- hsa-miR-548f-5p
- hsa-miR-26b-5p
- hsa-miR-548aj-5p
- hsa-miR-1468-3p
- hsa-miR-548aw
- hsa-miR-548x-5p
- hsa-miR-576-3p
